Organism: Danio rerio
Source: Alliance of Genome Resources disease annotations
Evidence codes: IEA electronic annotation

Associated genes (1):
- srcap (Snf2-related CREBBP activator protein): implicated via orthology, IEA based on SRCAP (Hsa)

Disease: Floating-Harbor syndrome
A syndrome characterized by growth retardation, proportionate short stature, delayed bone age, delayed speech development and facial features including triangular shape, deep-set eyes, long eyelashes, bulbous nose, wide columella, short philtrum, and thin lips that has material basis in heterozygous mutation in the SRCAP gene on chromosome 16p11.2.
Identifier: DOID:0111358
Synonyms: FLHS; Leisti-Hollander-Rimoin syndrome; Pelletier-Leisti syndrome
Parent terms: is a autosomal dominant disease; is a ventricular septal defect; is a syndrome; is a Growth Disorders; is a Multiple Abnormalities; is a Craniofacial Abnormalities
